# PMC10037107-JEM 20221755 TableS6.docx-0-IL4-WT-STAT6 Targets In Jurkats 3 STAT6

Organism: Homo sapiens
Source: Enrichr library Rummagene transcription factors
Set type: gene sets mined from supplementary tables of open-access papers
Resource: https://rummagene.com/

Genes (14):
- ARPC5 (actin related protein 2/3 complex subunit 5)
- BIRC8 (baculoviral IAP repeat containing 8)
- CBX3 (chromobox 3)
- CCNC (cyclin C)
- CD164 (CD164 molecule)
- CENPH (centromere protein H)
- CHST2 (carbohydrate sulfotransferase 2)
- CLSTN3 (calsyntenin 3)
- DSTN (destrin, actin depolymerizing factor)
- HINT3 (histidine triad nucleotide binding protein 3)
- LYPLA1 (lysophospholipase 1)
- RAP1GAP (RAP1 GTPase activating protein)
- RPF2 (ribosome production factor 2 homolog)
- XIAP (X-linked inhibitor of apoptosis)

Study: PMC10037107
